GO term: disulfide oxidoreductase activity
Species: Dictyostelium discoideum
Database: Gene Ontology annotations
Description: Catalysis of the reaction: substrate with reduced sulfide groups = substrate with oxidized disulfide bonds.
Identifier: GO:0015036
Synonyms: disulphide oxidoreductase activity
Parent terms: is a oxidoreductase activity, acting on a sulfur group of donors
Child terms with annotated genes: protein-disulfide reductase activity (16); glutathione disulfide oxidoreductase activity (3); thiol oxidase activity (4)
Aspect: molecular function
Evidence codes: IBA biological aspect of ancestor; ISS sequence or structural similarity

Genes annotated directly (4):
- trxC (hypothetical protein): enables, ISS
- trxD (hypothetical protein): enables, ISS
- DDB_G0286401 (hypothetical protein): enables, IBA
- trxE (hypothetical protein): enables, ISS

Further genes annotated to more specific terms (18):
DDB_G0288595 DDB_G0286259 grxA DDB_G0269220 trrA DDB_G0275025 DDB_G0272230 DDB_G0284941 DDB_G0288849 DDB_G0274887 DDB_G0283305 DDB_G0272418 DDB_G0276057 gsr DDB_G0283373 DDB_G0291261 DDB_G0271084 DDB_G0271700
